Valproic acid glucuronide
Homo sapiens, Harmonizome dataset HMDB Metabolites of Enzymes

Link: http://www.hmdb.ca/metabolites/HMDB00901
Set type: metabolite
Association: protein-metabolite associations by manual literature curation
Measurement: association by literature curation

Genes (18):
GUSB UGT1A1 UGT1A10 UGT1A3 UGT1A4 UGT1A5 UGT1A6 UGT1A7 UGT1A8 UGT1A9 UGT2A1 UGT2A3 UGT2B11 UGT2B15 UGT2B17 UGT2B28 UGT2B4 UGT2B7
